Organism: Bos taurus
Source: Gene Ontology annotations
Aspect: biological process
Evidence codes: IEA electronic annotation; ISS sequence or structural similarity

Genes annotated directly (4):
- GCSAM (germinal center associated signaling and motility): involved in, IEA
- GCSAML (germinal center associated signaling and motility like): involved in, IEA
- MSN (moesin): involved in, IEA
- STK10 (serine/threonine kinase 10): involved in, IEA; ISS

Further genes annotated to more specific terms (32):
- IL27RA (interleukin 27 receptor subunit alpha)
- WNK1 (WNK lysine deficient protein kinase 1)
- CCL2 (chemokine (C-C motif) ligand 2)
- DOCK8 (dedicator of cytokinesis 8)
- MADCAM1 (mucosal vascular addressin cell adhesion molecule 1)
- GPR15LG (G protein-coupled receptor 15 ligand)
- CCL5 (C-C motif chemokine ligand 5)
- AIRE (autoimmune regulator)
- AIF1 (allograft inflammatory factor 1)
- LRCH1 (leucine rich repeats and calponin homology domain containing 1)
- CD69 (CD69 molecule)
- APOD (apolipoprotein D)
- OXSR1 (oxidative stress responsive kinase 1)
- SPN (sialophorin)
- RIPOR2 (RHO family interacting cell polarization regulator 2)
- ASCL2 (achaete-scute family bHLH transcription factor 2)
- ADAM17 (ADAM metallopeptidase domain 17)
- RHOA (ras homolog family member A)
- PYCARD (PYD and CARD domain containing)
- MIA3 (MIA SH3 domain ER export factor 3)
- PTK2B (protein tyrosine kinase 2 beta)
- RIPK3 (receptor interacting serine/threonine kinase 3)
- FADD (Fas associated via death domain)
- A0AAA9TJD5
- CCL3 (chemokine (C-C motif) ligand 3)
- ABL1 (ABL proto-oncogene 1, non-receptor tyrosine kinase)
- AKT1 (AKT serine/threonine kinase 1)
- WNT5A (Wnt family member 5A)
- P4HB (prolyl 4-hydroxylase subunit beta)
- CXCL10 (C-X-C motif chemokine ligand 10)
- ADAM10 (ADAM metallopeptidase domain 10)
- JAM2 (junctional adhesion molecule 2)

GO term: regulation of lymphocyte migration
Any process that modulates the frequency, rate or extent of lymphocyte migration.
Identifier: GO:2000401
Parent terms: is a regulation of mononuclear cell migration
Regulates: regulates lymphocyte migration
Child terms with annotated genes: regulation of lymphocyte chemotaxis (11); negative regulation of lymphocyte migration (8); positive regulation of lymphocyte migration (19); regulation of T cell migration (25)
